Set: PPM1A
Species: Homo sapiens
Database: Harmonizome dataset Pathway Commons Protein-Protein Interactions
Description: protein phosphatase, Mg2+/Mn2+ dependent, 1A. The protein encoded by this gene is a member of the PP2C family of Ser/Thr protein phosphatases. PP2C family members are known to be negative regulators of cell stress response pathways. This phosphatase dephosphorylates, and negatively regulates the activities of, MAP kinases and MAP kinase kinases. It has been shown to inhibit the activation of p38 and JNK kinase cascades induced by environmental stresses. This phosphatase can also dephosphorylate cyclin-dependent kinases, and thus may be involved in cell cycle control. Overexpression of this phosphatase is reported to activate the expression of the tumor suppressor gene TP53/p53, which leads to G2/M cell cycle arrest and apoptosis. Three alternatively spliced transcript variants encoding distinct isoforms have been described. [provided by RefSeq, Jul 2008] (NCBI Entrez Gene Database, 5494)
Link: http://www.ncbi.nlm.nih.gov/gene/5494
Set type: interacting protein
Association: protein-protein associations from low-throughput or high-throughput protein-protein interaction data
Measurement: association by data aggregation

Genes (812):
ABR, ACACA, ACAP2, ACOT11, ACTA1, ACTB, ACTBL2, ACTC1, ACTG2, ACTN4, ADAM10, ADRM1, AFDN, AGK, AHNAK, AIDA, AIF1, AKT1, AKT1S1, ALYREF, ANKRD11, ANXA1, ANXA11, ANXA2, ANXA3,
ANXA4, ANXA5, ANXA6, ANXA7, ANXA9, AP1G1, AP1M2, AP2A1, AP2A2, AP2B1, AP3B2, AP3D1, APLP1, ARAP1, ARCN1, ARF1, ARF4, ARHGAP17, ARHGAP21, ARHGAP32, ARHGAP35, ARHGAP8, ARHGEF10L, ARHGEF11, ARHGEF12,
ARHGEF6, ARL1, ARL2, ARL6IP1, ARL8A, ARPC5, ARPC5L, ARR3, ARRB1, ARRB2, ASAH1, ASB2, ASPSCR1, ATG5, ATG7, ATM, ATP5F1A, ATP5F1B, ATP6V0C, ATP6V0D1, ATP6V1A, ATP6V1B2, ATP6V1C1, ATP6V1C2, ATP6V1D,
ATP6V1E1, ATP6V1G1, ATP6V1H, ATR, AXIN1, BACH2, BAZ1A, BAZ1B, BCAP29, BCAP31, BCCIP, BCLAF1, BET1, BIN1, BLOC1S5, BLOC1S6, BOLA2, BSN, C1QBP, CAB39, CACNA1A, CACNA1B, CACNA1C, CACYBP, CADPS2,
CALD1, CALM1, CALR, CAMK2D, CANX, CAPN1, CAPZA1, CAPZA2, CASK, CCDC50, CCND1, CCT6A, CDC42, CDC42BPB, CDC5L, CDIPT, CDK1, CDK13, CDK3, CDK4, CDK5, CDK7, CDK9, CENPF, CENPV,
CFL1, CHD3, CHD4, CHMP1A, CHMP1B, CHMP2A, CHMP5, CHP1, CHUK, CISD2, CKAP4, CKAP5, CLIC1, CLNS1A, CLTA, CLTB, CLTC, CNGA3, CNN2, CNPY3, COG3, COG4, COMMD3, COPB1, COPB2,
COPE, COPG1, COPRS, COPZ1, CPA1, CPNE1, CPNE3, CPNE8, CSN2, CSNK1A1, CSNK1A1L, CSNK1D, CSNK1E, CSNK2A1, CSNK2A2, CTNNA1, CTNNB1, CTNND1, CTPS1, CTTN, CUL5, DBN1, DCD, DCP1A, DCP1B,
DCTN2, DCTN3, DDX1, DDX3X, DDX5, DDX6, DGKE, DGKG, DGKH, DGKK, DGKQ, DGKZ, DHRS2, DHX15, DIAPH1, DIDO1, DKC1, DMD, DNAH3, DNM1, DNM2, DNMBP, DOCK1, DOCK5, DOCK6,
DPY30, DST, DUSP3, DVL1, DVL2, DVL3, DYNC1H1, DYNC1I2, DYNC1LI2, E2F7, ECSIT, EDC3, EDC4, EEF1A1, EEF1A2, EEF2, EFTUD2, EHD1, EHD4, EIF2AK4, EIF2B1, EIF2B2, EIF2B3, EIF2B4, EIF2B5,
EIF2D, EIF3E, EIF3I, EIF4B, ELMO3, EPB41L2, EPB41L3, EPHA2, EPS8, EPS8L2, EPS8L3, ERGIC1, ERGIC3, ERH, ERLIN1, ERLIN2, EXOC1, EXOC2, EXOC3, EXOC4, EXOC5, EXOC6, EXOC7, EXOC8, FASN,
FBL, FGD4, FGFR2, FLNA, FLNB, FLOT1, FNBP1L, FRMPD3, G3BP1, G3BP2, GAA, GAPDH, GBF1, GDI2, GIGYF2, GLYR1, GNA11, GNAI1, GNAI2, GNAI3, GNAS, GNB1, GOLIM4, GOLPH3, GOPC,
GOSR1, GOSR2, GPRC5A, GRB2, GRIPAP1, GRM3, GSK3B, GSN, H1-1, H1-10, H1-2, H2AC13, H2AC21, H2AX, H2BC17, H3-3A, H4C6, HCFC1, HDAC2, HDLBP, HGS, HLA-C, HNRNPA0, HNRNPA1, HNRNPA3,
HNRNPC, HNRNPD, HNRNPF, HNRNPH1, HNRNPH2, HNRNPK, HNRNPM, HNRNPR, HNRNPU, HOOK1, HSFY2, HSP90AA1, HSP90AB1, HSPA1B, HSPA1L, HSPA5, HSPA6, HSPA7, HSPA8, HSPA9, HSPB1, HTATSF1, HTT, IGF2BP1, IGF2BP2,
ILF2, ILF3, ILKAP, INA, IPCEF1, IQGAP1, IQGAP2, IQGAP3, IRAK1, IRS4, IST1, JAK1, KCNAB1, KCTD3, KIF1A, KIF20B, KIF26A, KIF2A, KIF2C, KIF3A, KIF4A, KIF5B, KIFC1, KLC1, KLC2,
KLC4, KPNB1, KTN1, LAMP1, LBR, LEO1, LGMN, LGR5, LIMA1, LIMD1, LIN7C, LMO7, LRCH4, LRP10, LRP11, LRP1B, LRP4, LXN, MAD2L1, MAP1B, MAP2K3, MAP2K4, MAP3K1, MAP3K14, MAP3K7,
MAPK1, MAPK14, MAPK3, MAPK7, MAPK8, MAPK8IP3, MAPKAPK3, MAPRE1, MARK2, MCM2, MCM3, MOB1A, MOSPD2, MPRIP, MSN, MTOR, MVP, MYH1, MYH10, MYH9, MYL12B, MYL6, MYO1C, MYO7B, MYOCD,
MYOF, NAA10, NAP1L1, NAPG, NCAPG, NCKAP1, NDUFS1, NIBAN2, NKTR, NOLC1, NONO, NOP10, NOP56, NPM1, NR4A1, NRAS, NRBP1, NSF, NSMCE3, NSUN2, NUCLEOLIN, NUDC, NUP50, OSBP, OSBPL10,
P4HB, PABPC1, PABPC3, PABPC4, PAK5, PDCD4, PDCD6, PDCD6IP, PDE4D, PDS5A, PDS5B, PFKFB3, PGAM5, PHB1, PHB2, PHKA2, PI4KA, PIK3C2A, PIK3C2B, PIK3R1, PIK3R2, PIK3R4, PIN1, PITPNA, PITPNB,
PKM, PKN2, PLA1A, PLA2G4A, PLA2G4B, PLEC, PLEK2, PLEKHA2, PLEKHA5, PLEKHA7, PLEKHF2, PLEKHG3, PLEKHH1, PLIN3, PLS1, POLR1A, POLR1B, POLR1C, POLR1E, POLR1F, POLR1G, POLR2E, POTEKP, PPIA, PPM1B,
PPP1CA, PPP1CB, PPP1R12A, PPP1R7, PPP1R9B, PPP2CA, PPP2R1A, PPP4R3A, PPP5C, PRAF2, PRKAA1, PRKAA2, PRKAB1, PRKAB2, PRKAG1, PRKAG2, PRKAG3, PRKAR1A, PRKAR2A, PRKCB, PRKCD, PRKCI, PRKDC, PRMT1, PRMT5,
PRP4K, PSEN1, PTBP1, PTCH2, PTK2, PTP4A1, PTPN1, RAB10, RAB11B, RAB11FIP5, RAB13, RAB14, RAB17, RAB18, RAB19, RAB1A, RAB21, RAB23, RAB2A, RAB33B, RAB35, RAB3GAP1, RAB43, RAB5A, RAB5B,
RAB5C, RAB6A, RAB7A, RAB8A, RAB9A, RABAC1, RABEP1, RABL3, RABL6, RAC1, RACGAP1, RACK1, RALA, RALB, RAN, RANBP1, RANBP17, RANBP3, RANBP9, RANGAP1, RAP1A, RAP1GDS1, RAP2B, RAPGEF4, RASL11A,
RBM10, RBX1, RGS3, RHEB, RHOA, RHOT1, RHOT2, RIF1, RIMS1, RINT1, RMND1, RNF20, RNF40, ROCK1, RPA1, RPL11, RPL12, RPL14, RPL15, RPL18, RPL19, RPL21, RPL22, RPL26, RPL28,
RPL3, RPL30, RPL31, RPL35, RPL35A, RPL36, RPL4, RPL6, RPL7, RPL7A, RPLP0, RPLP1, RPLP2, RPN2, RPS13, RPS17, RPS19, RPS2, RPS3, RPS3A, RPS4X, RPS6, RPS6KA5, RPS7, RPS8,
RRAS2, RSF1, RSU1, RTN3, S100A9, SACM1L, SAG, SAR1A, SCAMP1, SCAMP2, SCAMP3, SCARB2, SCFD1, SCFD2, SCP2, SCYL2, SDC3, SDF4, SDHA, SEC22B, SEC23A, SEC31A, SEC61A1, SEC61B, SEL1L,
SEPTIN10, SEPTIN11, SEPTIN14, SEPTIN2, SEPTIN7, SEPTIN8, SEPTIN9, SERBP1, SF3B1, SF3B2, SF3B3, SFPQ, SFT2D3, SGK3, SGO1, SGO2, SHB, SIGMAR1, SKP1, SLC25A33, SLC30A9, SMAD1, SMAD2, SMAD3, SMAD4,
SMAD5, SMAD9, SMC1A, SMC2, SMC3, SMC4, SMURF1, SNAP23, SNF8, SNPH, SNRPD1, SNRPD2, SNX1, SNX12, SNX13, SNX14, SNX2, SNX3, SNX4, SNX5, SPECC1L, SPIN1, SPIN3, SPINDOC, SPTAN1,
SPTBN1, SRPK2, SRRM2, STAG1, STAM, STAMBPL1, STARD10, STARD5, STAT1, STAT3, STEAP3, STK38, STK38L, STOML2, STX12, STX16, STX17, STX18, STX3, STX4, STX5, STXBP2, STXBP3, STXBP5, SWAP70,
SYK, SYNE2, SYNJ2BP, TAB1, TAGLN2, TAP1, TAP2, TBC1D4, TCOF1, TEC, TFRC, THRAP3, TJP1, TJP2, TLN1, TLN2, TM9SF1, TMED10, TMOD3, TMPO, TNFAIP8, TOM1, TP53BP2, TPM4, TPX2,
TRAPPC3, TRAPPC4, TRIM24, TRIM28, TRPV4, TRRAP, TTN, TUBA1A, TUBA1C, TUBA3C, TUBA4A, TUBA8, TUBB, TUBB2A, TUBB3, TUBB4A, TUBB4B, TXLNA, TXLNG, UBA52, UBB, UBC, UBR5, UCHL3, UHRF1,
ULK3, UNC93B1, URGCP, USE1, USH1C, USP24, USP8, USP9X, VAC14, VAMP3, VAMP7, VAMP8, VAPA, VAPB, VASP, VAV2, VCP, VIM, VIPAS39, VPS16, VPS18, VPS25, VPS26A, VPS28, VPS29,
VPS33A, VPS33B, VPS35, VPS36, VPS37B, VPS4A, VPS4B, VPS51, VTA1, VTI1A, WASF2, WASHC2A, WASL, WDR26, WDR77, WEE1, XPO4, XPO7, XPOT, XRCC5, XRCC6, YBX1, YBX3, YES1, YWHAB,
YWHAE, YWHAG, YWHAH, YWHAQ, YWHAZ, ZFPL1, ZFYVE1, ZRANB2, ZW10, ZWILCH, ZWINT, ZYX
